Therapeutic Target Database, discontinued target

Drugs by highest clinical status
Discontinued in Phase 3: BEMESETRON (inhibitor)
Investigative: BRL-24682 (inhibitor); 6-(4-Methyl-piperazin-1-yl)-phenanthridine (inhibitor); trichloroethanol (modulator (allosteric modulator)); 1-phenylbiguanide (agonist); (S)-zacopride (antagonist); 2-(4-Benzyl-piperazin-1-yl)-benzothiazole (inhibitor); [3H]granisetron (antagonist); meta-chlorphenylbiguanide (agonist); 2-(1H-Imidazol-4-ylmethyl)-4-phenyl-thiazole (inhibitor); bilobalide (blocker (channel blocker)); 2-(4-Methyl-piperazin-1-yl)-quinoline (inhibitor); MESULERGINE (inhibitor); QUIPAZINE (inhibitor); 2-methyl-5-HT (agonist); SEROTONIN (inhibitor)

Function: This is one of the several different receptors for 5-hydroxytryptamine (serotonin), a biogenic hormone that functions as a neurotransmitter, a hormone, and a mitogen. This receptor is a ligand-gated ion channel, which when activated causes fast, depolarizing responses. It is a cation-specific, but otherwise relatively nonselective, ion channel.
Class: GPCR rhodopsin
Synonyms: Serotonin receptor 3B; 5-hydroxytryptamine receptor 3B; 5-HT3B; 5-HT3-B; 5-HT-3B
Gene: HTR3B
Target: 5-HT 3B receptor (HTR3B)
